Gene set: PMC7976711-40164 2021 217 MOESM1 ESM.docx-0-ABL1 ABL1
Species: Homo sapiens
Database: Enrichr library Rummagene kinases
Study: PMC7976711
Set type: gene sets mined from supplementary tables of open-access papers
Resource: https://rummagene.com/

Genes (13):
NF1, SH2D1A, BCL6, FBXW7, ETV6, PIK3CA, CYLD, EP300, LYST, IL7R, CEBPA, RB1, WAS
